# U2-type post-mRNA release spliceosomal complex (GO:0071008)

Organism: Homo sapiens
Source: miEAA, GO Annotations indirect mature

microRNAs (55):
- hsa-miR-1-3p
- hsa-miR-10a-3p
- hsa-miR-1225-3p
- hsa-miR-1233-3p
- hsa-miR-1233-5p
- hsa-miR-1238-3p
- hsa-miR-1252-5p
- hsa-miR-1273h-5p
- hsa-miR-149-3p
- hsa-miR-150-3p
- hsa-miR-155-5p
- hsa-miR-183-3p
- hsa-miR-1910-3p
- hsa-miR-218-5p
- hsa-miR-2467-3p
- hsa-miR-30b-3p
- hsa-miR-30c-1-3p
- hsa-miR-30c-2-3p
- hsa-miR-3200-5p
- hsa-miR-361-5p
- hsa-miR-3689a-3p
- hsa-miR-3689b-3p
- hsa-miR-3689c
- hsa-miR-3714
- hsa-miR-374a-3p
- hsa-miR-425-3p
- hsa-miR-4452
- hsa-miR-4494
- hsa-miR-4670-3p
- hsa-miR-4728-5p
- hsa-miR-4762-3p
- hsa-miR-499b-5p
- hsa-miR-513b-5p
- hsa-miR-514a-3p
- hsa-miR-514b-3p
- hsa-miR-532-5p
- hsa-miR-548b-3p
- hsa-miR-5589-3p
- hsa-miR-5683
- hsa-miR-5705
- hsa-miR-605-3p
- hsa-miR-6511a-5p
- hsa-miR-670-3p
- hsa-miR-6771-5p
- hsa-miR-6778-5p
- hsa-miR-6779-5p
- hsa-miR-6780a-5p
- hsa-miR-6785-5p
- hsa-miR-6788-5p
- hsa-miR-6799-5p
- hsa-miR-6807-5p
- hsa-miR-6883-5p
- hsa-miR-6894-5p
- hsa-miR-7106-5p
- hsa-miR-887-5p
